Organism: Mus musculus
Source: Enrichr library miRTarBase 2017
Set type: experimentally supported targets of a microRNA
Resource: http://mirtarbase.mbc.nctu.edu.tw/

Genes (124):
- Ado (2-aminoethanethiol dioxygenase)
- Akap7 (A kinase anchor protein 7)
- Alg6 (ALG6 alpha-1,3-glucosyltransferase)
- Arhgef33 (Rho guanine nucleotide exchange factor 33)
- Arid2 (AT-rich interaction domain 2)
- Arl15 (ADP-ribosylation factor-like 15)
- Arl8a (ADP-ribosylation factor-like 8A)
- Ash1l (ASH1 like histone lysine methyltransferase)
- Atf7 (activating transcription factor 7)
- Atp8b1 (ATPase, class I, type 8B, member 1)
- C1ORF74
- C8ORF48
- Ca5b (carbonic anhydrase 5B)
- Camsap2 (calmodulin regulated spectrin-associated protein family, member 2)
- Ccdc138 (coiled-coil domain containing 138)
- Ccdc169 (coiled-coil domain containing 169)
- Ccna2 (cyclin A2)
- Ccpg1 (cell cycle progression 1)
- Cd28 (CD28 antigen)
- Chek1 (checkpoint kinase 1)
- Chic1 (cysteine-rich hydrophobic domain 1)
- Csrnp3 (cysteine-serine-rich nuclear protein 3)
- Cxcl5 (C-X-C motif chemokine ligand 5)
- Cysltr1 (cysteinyl leukotriene receptor 1)
- Dcdc2a (doublecortin domain containing 2a)
- Dennd4a (DENN domain containing 4A)
- Dph6 (diphthamine biosynthesis 6)
- Ehf (ets homologous factor)
- Evi2b (ecotropic viral integration site 2b)
- Fbxl14 (F-box and leucine-rich repeat protein 14)
- Fbxl17 (F-box and leucine-rich repeat protein 17)
- Fbxo45 (F-box protein 45)
- Fech (ferrochelatase)
- Fzd3 (frizzled class receptor 3)
- Gabra2 (gamma-aminobutyric acid type A receptor subunit alpha 2)
- Gfod1 (glucose-fructose oxidoreductase domain containing 1)
- Glra2 (glycine receptor, alpha 2 subunit)
- Golt1a (golgi transport 1A)
- Gprasp3 (G protein-coupled receptor associated sorting protein family member 3)
- Gramd1c (GRAM domain containing 1C)
- Gtpbp2 (GTP binding protein 2)
- Hecw1 (HECT, C2 and WW domain containing E3 ubiquitin protein ligase 1)
- Iars2 (isoleucine-tRNA synthetase 2, mitochondrial)
- Ift56 (intraflagellar transport 56)
- Igsf3 (immunoglobulin superfamily, member 3)
- Ints12 (integrator complex subunit 12)
- Kcnc2 (potassium voltage gated channel, Shaw-related subfamily, member 2)
- KIAA1143
- Loxl3 (lysyl oxidase-like 3)
- Lrrc71 (leucine rich repeat containing 71)
- Ly96 (lymphocyte antigen 96)
- Mapk1 (mitogen-activated protein kinase 1)
- Mbd4 (methyl-CpG binding domain protein 4)
- Mfsd2b (MFSD2 lysolipid transporter B, sphingolipid)
- Mmp11 (matrix metallopeptidase 11)
- mt-Tp (tRNA proline, mitochondrial)
- Mtf1 (metal response element binding transcription factor 1)
- Myt1l (myelin transcription factor 1-like)
- Nceh1 (neutral cholesterol ester hydrolase 1)
- Neu4 (sialidase 4)
- Nfe2l1 (nuclear factor, erythroid derived 2,-like 1)
- Nfkbia (nuclear factor of kappa light polypeptide gene enhancer in B cells inhibitor, alpha)
- Nodal (nodal growth differentiation factor)
- Npr3 (natriuretic peptide receptor 3)
- Nxpe3 (neurexophilin and PC-esterase domain family, member 3)
- Ogdh (oxoglutarate (alpha-ketoglutarate) dehydrogenase (lipoamide))
- Padi2 (peptidyl arginine deiminase, type II)
- Paxbp1 (PAX3 and PAX7 binding protein 1)
- Pcdh15 (protocadherin 15)
- Pcsk5 (proprotein convertase subtilisin/kexin type 5)
- Pdf (peptide deformylase (mitochondrial))
- Pdxk (pyridoxal (pyridoxine, vitamin B6) kinase)
- Pias1 (protein inhibitor of activated STAT 1)
- Pirb (paired Ig-like receptor B)
- Plag1 (pleiomorphic adenoma gene 1)
- Pofut1 (protein O-fucosyltransferase 1)
- Ppm1k (protein phosphatase 1K (PP2C domain containing))
- Prkca (protein kinase C, alpha)
- Ptpn2 (protein tyrosine phosphatase, non-receptor type 2)
- Ptprr (protein tyrosine phosphatase receptor type R)
- Rab3gap2 (RAB3 GTPase activating protein subunit 2)
- Rabgap1 (RAB GTPase activating protein 1)
- Rad51d (RAD51 paralog D)
- Rai1 (retinoic acid induced 1)
- Rasa2 (RAS p21 protein activator 2)
- Rasal2 (RAS protein activator like 2)
- Rassf5 (Ras association (RalGDS/AF-6) domain family member 5)
- Rbbp5 (retinoblastoma binding protein 5, histone lysine methyltransferase complex subunit)
- Rbm47 (RNA binding motif protein 47)
- Rsad1 (radical S-adenosyl methionine domain containing 1)
- Septin8 (septin 8)
- Serpinb10 (serine (or cysteine) peptidase inhibitor, clade B (ovalbumin), member 10)
- Wbp4 (WW domain binding protein 4)
- Slc22a15 (solute carrier family 22 (organic anion/cation transporter), member 15)
- Slc28a3 (solute carrier family 28 (sodium-coupled nucleoside transporter), member 3)
- Slc7a11 (solute carrier family 7 (cationic amino acid transporter, y+ system), member 11)
- Slc8a1 (solute carrier family 8 (sodium/calcium exchanger), member 1)
- Sort1 (sortilin 1)
- Spry1 (sprouty RTK signaling antagonist 1)
- Srgap3 (SLIT-ROBO Rho GTPase activating protein 3)
- Stard8 (StAR related lipid transfer domain containing 8)
- Stat1 (signal transducer and activator of transcription 1)
- Strbp (spermatid perinuclear RNA binding protein)
- Stxbp6 (syntaxin binding protein 6 (amisyn))
- Sycp2 (synaptonemal complex protein 2)
- Synj2bp (synaptojanin 2 binding protein)
- Tacr2 (tachykinin receptor 2)
- Tbc1d13 (TBC1 domain family, member 13)
- Tbc1d24 (TBC1 domain family, member 24)
- Tctn3 (tectonic family member 3)
- Tigd5 (tigger transposable element derived 5)
- Tmem200a (transmembrane protein 200A)
- Tmem236 (transmembrane protein 236)
- Trhr (thyrotropin releasing hormone receptor)
- Tsc22d3 (TSC22 domain family, member 3)
- Tspan12 (tetraspanin 12)
- Ttc7 (tetratricopeptide repeat domain 7)
- Twist2 (twist basic helix-loop-helix transcription factor 2)
- Txlnb (taxilin beta)
- Unc5c (unc-5 netrin receptor C)
- Ybey (ybeY metallopeptidase)
- Ythdc2 (YTH domain containing 2)
- Zbtb39 (zinc finger and BTB domain containing 39)
- Zfp608 (zinc finger protein 608)

Gene set: mmu-miR-669m-3p
